Organism: Homo sapiens
Source: DisGeNET, all sources
Class: Finding

Score 0.1 to 0.3 (24):
- ADRA2B (adrenoceptor alpha 2B)
- ATP2B3 (ATPase plasma membrane Ca2+ transporting 3)
- CHRNE (cholinergic receptor nicotinic epsilon subunit)
- COL4A3 (collagen type IV alpha 3 chain)
- COL4A4 (collagen type IV alpha 4 chain)
- ATN1 (atrophin 1)
- GFPT1 (glutamine--fructose-6-phosphate transaminase 1)
- HOXB1 (homeobox B1)
- KRT3 (keratin 3)
- KRT12 (keratin 12)
- RYR1 (ryanodine receptor 1)
- SCN8A (sodium voltage-gated channel alpha subunit 8)
- VLDLR (very low density lipoprotein receptor)
- ATG5 (autophagy related 5)
- PDE10A (phosphodiesterase 10A)
- PMPCA (peptidase, mitochondrial processing subunit alpha)
- CLDN14 (claudin 14)
- MRPS2 (mitochondrial ribosomal protein S2)
- CWF19L1 (CWF19 like cell cycle control factor 1)
- SELENON (selenoprotein N)
- TRPV4 (transient receptor potential cation channel subfamily V member 4)
- TUBB6 (tubulin beta 6 class V)
- ILDR1 (immunoglobulin like domain containing receptor 1)
- SAMD12 (sterile alpha motif domain containing 12)

Disease: Nonprogressive
UMLS: C3839460
